Set: MONOMAC6-haematopoietic and lymphoid tissue
Species: Homo sapiens
Database: Enrichr library Achilles fitness
Set type: genes whose shRNA knockdown changes the fitness of a cancer cell line more than in other lines
Resource: http://www.broadinstitute.org/achilles

Fitness increased (278):
ABRAXAS1, ACP7, ACTRT3, ADH6, ADORA2A-AS1, ADPRM, AGO4, AGPS, AKR1B10, ALDH3B1, ALDOA, ALS2CL, ANKRD20A9P, AP3M1, AP3S2, ARFGAP3, ARHGAP39, ARHGEF39, ARL16, ARNT, ARPIN-AP3S2, ARSD, ATAD3C, ATN1, ATP5MF-PTCD1,
ATXN10, ATXN7, BEND2, BOLA3-DT, BTN2A3P, BTNL3, C1orf167, C2orf15, C6orf132, CA5B, CAMKK2, CBR1, CBR3, CCDC169-SOHLH2, CCDC198, CCL8, CCNC, CD109, CD47, CD58, CENPN, CFLAR, CHDH, CHFR, CHRNA5,
CHRNB2, CLEC3B, CLEC4F, CLK1, COA8, COQ10B, COX6A1, CPN1, CRCP, CTRL, CYP20A1, DCAF16, DCLRE1C, DGKE, DHX15, DHX33, DLK2, DMC1, DNAJB13, DPP9, DTWD2, DYNLL1, EGFEM1P, EGFR, EIF2B1,
EIF2B3, ELMOD1, EPCIP, ERLIN2, EXO1, F2, FAM177A1, FAM20A, FBXW7, FCRL5, FDPSP2, FERMT1, FOXO3, FOXO3B, FXN, FZD3, GAREM2, GNB4, GOPC, GPR143, GPX3, GRM6, GTF2H5, HACD3, HS6ST3,
HSCB, HUNK, INE2, INHBA, IPO9, IQCC, IQGAP1, KCNA6, KCTD7, KHDRBS1, KIF16B, KIF1C, KLHL27, KLHL9, KLK15, L1TD1, LIN28A, LINC00102, LLPH, LOC100129518, LOC100131257, LOC100294362, LOC100506499, LOC100507079, LOC256880,
LOC283299, LOC285819, LOC389834, LOC440700, LOC440704, LOC729732, LRRC2, MAGED4, MAGED4B, MAN1A1, MAN1A2, MAP4K2, MARF1, MCMDC2, MCOLN2, MDM4, MECR, MFSD11, MICOS10, MPPE1, MRI1, MRRF, MSANTD2, MYO1A, NAA16,
NAIP, NINJ2, NKX2-5, NONO, NQO1, NTF3, NUMBL, NUP58, ONECUT2, OR52L1, OR5M1, P2RX7, P2RY6, PABIR3, PAN3, PARVA, PCLO, PDCD4, PDE6A, PDE6D, PDE7A, PDP2, PGF, PHAX, PHC3,
PI4KA, PI4KAP2, PIGX, PKD2L1, PLA2R1, PLK2, PLSCR2, PNPLA6, PPARD, PPM1B, PPP1R12A, PPP2R2A, PRKAR1A, PRKAR2A, PRPF3, PRR11, PRXL2A, PSMB5, PTCD1, PTPN1, PTPN14, QARS, QPRT, RAB23, RAB27A,
RAB29, RAB3B, RBBP5, RBBP6, RBM26-AS1, RFPL1S, RGL4, RNF138, RNF17, RTL10, RUBCN, RUNDC1, SCGB1A1, SCIN, SEPTIN14, SGSM1, SKA2, SLAMF1, SLAMF7, SLC14A1, SLC16A14, SLC18B1, SLC25A13, SLC35E1, SMPD1,
SNTB1, SOHLH2, SPN, SPTAN1, SRP9, SRSF10, STON2, STX17, STX4, SYT4, TAS2R5, TCTN1, TIGAR, TIPE1, TIPE3, TNFRSF9, TP73, TRAF3IP2, TRIM17, TRPV3, TSG101, TSIX, TTC23, TTPA, TUBGCP4,
TXNDC8, UGGT1, UGP2, UHMK1, UMODL1, UTP14C, UTP23, WDR82, WNT4, WT1, XIST, YARS2, YWHAE, ZBTB8A, ZFP14, ZFP90, ZG16, ZHX3, ZKSCAN4, ZNF136, ZNF137P, ZNF204P, ZNF22, ZNF44, ZNF521,
ZNF561, ZNF773, ZNF829

Fitness decreased (216):
ABLIM3, ACLY, ACSL6, ACTC1, ACTR6, ADAMTS18, ADGRD2, ADORA1, ADSL, AFF1, AGBL3, AHCYL1, ALAS1, ANXA3, ANXA8L1, ARCN1, ARF4, ATP1A1, AURKB, AXL, BARHL1, BCR, CALML3, CANX, CBFB,
CBLL2, CCR7, CDC37, CDK13, CDK2, CEBPA, CEBPD, CELA2B, CENPF, CHST14, CLSTN2, CNGB3, COPA, COPZ1, CP, CSE1L, CTNNBL1, CX3CL1, CYP2C9, CYP2W1, D2HGDH, DDX5, DHH, DNASE1L2, DNM2,
DPF2, DRD2, E2F3, EFHC1, EIF4A1, ELAC2, ERBIN, ERF, EXOC2, FBXW11, FLT3, FOXK2, FOXL2, FZD9, GABRA3, GATA4, GATAD2A, GBX2, GLRX2, GMDS, GMPR, GPR31, GPX4, GRIA4, GTPBP3,
GYS2, H2AC8, H4C11, H4C12, HDAC8, HMGB1, HNRNPA0, HOXA10, HRK, HTRA4, ICAM4, IFNA13, IGFBP5, IL1R1, IL31RA, IL3RA, INPP5F, IRF2BP1, IRF2BP2, ITGA2B, ITGA4, ITGA6, ITGB4, KAT6A, KDM1A,
KIF5A, KLK1, L3MBTL1, LBX1, LHX5, LOC390705, LOC647208, LRP3, LSM2, MAP3K8, MED1, MED13L, METTL14, MLC1, MLKL, MORC3, MRPS21, MTA1, MTG2, MTHFD1, MXD3, MYB, MYBL2, MYH9, NEB,
NFKBIA, NINJ1, NOXA1, NPHP4, NPTN, NR2F6, NUP155, NUP93, NUTF2, OLIG3, OR1E1, OR2L13, OR2T1, OR51V1, OR6B3, OTUD7A, PCDHB9, PECR, PFAS, PFN1, PGM1, PHF5A, PIK3CD, PLCD3, PLCH1,
PMM1, POLE, POLG2, POLR1C, POLR2A, POLR2C, POLR2J2, POLR2J3, PRKN, PSMA7, PSMB3, PSMC2, PSMD14, PSMD7, PTGER1, PTS, PUF60, RAB22A, RAB43, RANBP2, RNASEH2A, RNF19B, RYK, SCNN1G, SETBP1,
SF3A1, SGCB, SIN3A, SLC16A5, SLC23A1, SMAD9, SMARCB1, SMARCC1, SMARCE1, SNRPF, SPI1, SREBF2, SUZ12, SYT9, TARBP1, TCF3, TCOF1, TDRD9, TGIF2, THADA, TIMP3, TRAIP, TRIM23, TRIM41, TSC22D4,
TTLL4, TYROBP, USP14, USP40, VAPA, WBP11, WNK1, WSB2, YBX1, ZC3H18, ZEB2, ZNF20, ZNF227, ZNF496, ZNF625-ZNF20, ZNF800
